# Hs3st3b1

Organism: Mus musculus
Source: miEAA, miRTarBase mature

microRNAs (7):
mmu-miR-1896, mmu-miR-3082-5p, mmu-miR-329-3p, mmu-miR-362-3p, mmu-miR-466q, mmu-miR-592-5p, mmu-miR-669n
